Organism: Mus musculus
Source: Enrichr library CellMarker 2024
Set type: marker genes of a cell type
Resource: http://bio-bigdata.hrbmu.edu.cn/CellMarker/

Genes (19):
- Igfbp6 (insulin-like growth factor binding protein 6)
- Col6a2 (collagen, type VI, alpha 2)
- Thy1 (thymus cell antigen 1, theta)
- Tcf7l2 (transcription factor 7 like 2, T cell specific, HMG box)
- Col4a1 (collagen, type IV, alpha 1)
- Col1a1 (collagen, type I, alpha 1)
- Tnmd (tenomodulin)
- Vim (vimentin)
- Pdgfra (platelet derived growth factor receptor, alpha polypeptide)
- Postn (periostin, osteoblast specific factor)
- Col6a1 (collagen, type VI, alpha 1)
- S100a4 (S100 calcium binding protein A4)
- Fn1 (fibronectin 1)
- Col4a4 (collagen, type IV, alpha 4)
- Col4a2 (collagen, type IV, alpha 2)
- Col1a2 (collagen, type I, alpha 2)
- Oser1 (oxidative stress responsive serine rich 1)
- Lamc1 (laminin, gamma 1)
- Fmod (fibromodulin)

Gene list: Fibroblast Muscle Mouse
